Organism: Sus scrofa
Source: Gene Ontology annotations
Aspect: molecular function
Evidence codes: IBA biological aspect of ancestor; IDA direct assay; IEA electronic annotation; IMP mutant phenotype

Genes annotated directly (2):
- IDH3A: enables, IDA PMID:2252888; IDA PMID:6853513; IEA; IBA
- IDH3G: enables, IMP PMID:2605193

GO term: isocitrate dehydrogenase (NAD+) activity
Catalysis of the reaction: isocitrate + NAD+ = 2-oxoglutarate + CO2 + NADH.
Identifier: GO:0004449
Synonyms: isocitrate dehydrogenase (NAD) activity; isocitrate:NAD+ oxidoreductase (decarboxylating); NAD dependent isocitrate dehydrogenase activity; NAD isocitrate dehydrogenase activity; NAD isocitric dehydrogenase activity; NAD-linked isocitrate dehydrogenase activity
Parent terms: is a isocitrate dehydrogenase [NAD(P)+] activity
